Gene set: SARS-COV-2-S6-1-UP NSC319726
Species: Homo sapiens
Database: Enrichr library Enrichr Users Contributed Lists 2020
Set type: gene lists contributed by users
Resource: https://maayanlab.cloud/Enrichr

Up-regulated or higher (40):
- NR4A3 (nuclear receptor subfamily 4 group A member 3)
- HES1 (hes family bHLH transcription factor 1)
- GADD45B (growth arrest and DNA damage inducible beta)
- SLC2A14 (solute carrier family 2 member 14)
- BCL6 (BCL6 transcription repressor)
- ULBP3 (UL16 binding protein 3)
- PFKFB4 (6-phosphofructo-2-kinase/fructose-2,6-biphosphatase 4)
- SLC2A3 (solute carrier family 2 member 3)
- BHLHE41 (basic helix-loop-helix family member e41)
- PPP1R15A (protein phosphatase 1 regulatory subunit 15A)
- ATF3 (activating transcription factor 3)
- DDIT3 (DNA damage inducible transcript 3)
- PTGS2 (prostaglandin-endoperoxide synthase 2)
- FOSB (FosB proto-oncogene, AP-1 transcription factor subunit)
- NDRG1 (N-myc downstream regulated 1)
- CREBRF (CREB3 regulatory factor)
- KLF5 (KLF transcription factor 5)
- RNMT (RNA guanine-7 methyltransferase)
- CTH (cystathionine gamma-lyase)
- FOS (Fos proto-oncogene, AP-1 transcription factor subunit)
- BHLHE40 (basic helix-loop-helix family member e40)
- KLF10 (KLF transcription factor 10)
- CHSY1 (chondroitin sulfate synthase 1)
- JUN (Jun proto-oncogene, AP-1 transcription factor subunit)
- ULBP2 (UL16 binding protein 2)
- CD68 (CD68 molecule)
- TAF4B (TATA-box binding protein associated factor 4b)
- ULBP1 (UL16 binding protein 1)
- PMAIP1 (phorbol-12-myristate-13-acetate-induced protein 1)
- STC2 (stanniocalcin 2)
- RLF (RLF zinc finger)
- PLOD2 (procollagen-lysine,2-oxoglutarate 5-dioxygenase 2)
- PIGA (phosphatidylinositol glycan anchor biosynthesis class A)
- ARRDC3 (arrestin domain containing 3)
- TMEM158 (transmembrane protein 158)
- MAFF (MAF bZIP transcription factor F)
- BIRC3 (baculoviral IAP repeat containing 3)
- GFPT2 (glutamine--fructose-6-phosphate transaminase 2)
- KLF4 (KLF transcription factor 4)
- NPTX2 (neuronal pentraxin 2)
